spinal cord motor neuron cell fate specification
Mus musculus, Gene Ontology annotations

The process in which a cell becomes capable of differentiating autonomously into a motor neuron in an environment that is neutral with respect to the developmental pathway.

Identifier: GO:0021520
Parent terms: is a neuron fate specification; part of spinal cord motor neuron differentiation
Child terms with annotated genes: smoothened signaling pathway involved in spinal cord motor neuron cell fate specification (1)
Aspect: biological process
Evidence codes: IBA biological aspect of ancestor; IEA electronic annotation; IGI genetic interaction; IMP mutant phenotype

Genes annotated directly (9):
- Hoxc10 (homeobox C10): acts upstream of or within, IGI with Hoxd10 (occurs in L1 vertebral cartilage condensation; results in specification of motor neuron) PMID:18065432; IGI with Hoxd10 (occurs in L2 vertebral cartilage condensation; results in specification of motor neuron) PMID:18065432
- Hoxd10 (homeobox D10): acts upstream of or within, IGI with Hoxc10 (occurs in L1 vertebral cartilage condensation) PMID:18065432; IGI with Hoxc10 (occurs in L2 vertebral cartilage condensation) PMID:18065432
- Isl1 (ISL1 transcription factor, LIM/homeodomain): acts upstream of or within, IGI with Lhx3 (occurs in future spinal cord) PMID:19666821 | involved in, IEA
- Isl2 (insulin related protein 2 (islet 2)): acts upstream of or within, IGI with Lhx3 (occurs in future spinal cord) PMID:19666821 | involved in, IEA
- Lhx3 (LIM homeobox protein 3): acts upstream of or within, IGI with Isl1 (occurs in future spinal cord) PMID:19666821; IGI with Isl2 (occurs in future spinal cord) PMID:19666821
- Lmo4 (LIM domain only 4): involved in, IMP PMID:18539116; IBA
- Mnx1 (motor neuron and pancreas homeobox 1): acts upstream of or within, IMP PMID:10482234 | involved in, IMP PMID:18539116; IEA; IBA
- Olig3 (oligodendrocyte transcription factor 3): acts upstream of or within, IMP PMID:15769945
- Sertm2 (serine rich and transmembrane domain containing 2): involved in, IMP PMID:40108406

Further genes annotated to more specific terms (1):
- Gli2 (GLI-Kruppel family member GLI2)
